Organism: Homo sapiens
Source: miEAA, NPInter mature

microRNAs (7):
hsa-miR-103a-2-5p, hsa-miR-432-3p, hsa-miR-509-3p, hsa-miR-1178-3p, hsa-miR-342-3p, hsa-miR-509-3-5p, hsa-miR-223-3p

microRNA set: FAM20A
